Organism: Macaca mulatta
Source: Gene Ontology annotations
Aspect: biological process
Evidence codes: IEA electronic annotation

Genes annotated directly (1):
- HSD17B4 (hydroxysteroid 17-beta dehydrogenase 4): involved in, IEA

GO term: very long-chain fatty-acyl-CoA metabolic process
The chemical reactions and pathways involving very long-chain fatty-acyl-CoAs, any derivative of coenzyme A in which the sulfhydryl group is in a thioester linkage with a very long-chain fatty-acyl group. A very long-chain fatty acid has an aliphatic tail containing more than 22 carbons.
Identifier: GO:0036111
Synonyms: very long-chain fatty acyl CoA metabolic process; very long-chain fatty acyl-CoA metabolism
Parent terms: is a fatty-acyl-CoA metabolic process
